Organism: Homo sapiens
Source: Enrichr library Rummagene transcription factors
Set type: gene sets mined from supplementary tables of open-access papers
Resource: https://rummagene.com/

Genes (58):
ACLY ANLN ARFGEF1 BIK BUB1B C1S CAPN2 CDH11 CITED2 CXCL13 CXCL16 E2F3 ETFBKMT FARSA FHL1 GBE1 GFUS GLRX GSTM3 HAO2 HSD17B6 HTR5A IDE IFNA1 IFNA10
IFNA13 IFNA14 IFNA16 IFNA17 IFNA2 IFNA21 IFNA4 IFNA5 IFNA6 IFNA7 IFNA8 LDHA MTHFD2 NDUFB5 PARP12 PDAP1 PDGFA PDGFRB PRKCE RALB RRP12 SERPINA6 SIAH2 SLC25A23 SNCA
SPTBN1 TAF6 TNFRSF9 TRAF2 TRIB2 TSKU USP15 VIM

Gene list: PMC7300082-41598 2020 66556 MOESM11 ESM.xlsx-Supplementary Table 10-NR4A1 NR4A1
Study: PMC7300082
